Organism: Mus musculus
Source: miEAA, miRTarBase mature

microRNAs (1):
mmu-miR-136-5p

microRNA set: Igfbp2
